Organism: Homo sapiens
Source: miEAA, miRWalk GO mature

microRNAs (108):
hsa-miR-18a-3p, hsa-miR-218-5p, hsa-miR-1301-3p, hsa-miR-375-3p, hsa-miR-335-5p, hsa-miR-21-5p, hsa-miR-142-3p, hsa-miR-769-5p, hsa-miR-1914-5p, hsa-miR-26b-5p, hsa-miR-548b-3p, hsa-miR-30a-5p, hsa-miR-324-5p, hsa-miR-196a-5p, hsa-miR-372-3p, hsa-miR-361-3p, hsa-miR-361-5p, hsa-miR-1260b, hsa-let-7a-5p, hsa-miR-200a-3p, hsa-miR-93-5p, hsa-miR-15a-5p, hsa-miR-340-5p, hsa-miR-296-3p, hsa-miR-425-5p,
hsa-miR-106a-5p, hsa-miR-421, hsa-miR-183-5p, hsa-miR-10b-5p, hsa-mir-31, hsa-miR-193b-3p, hsa-miR-1-3p, hsa-miR-130b-3p, hsa-miR-204-5p, hsa-miR-340-3p, hsa-miR-17-5p, hsa-miR-373-3p, hsa-miR-671-5p, hsa-miR-501-5p, hsa-miR-125a-3p, hsa-miR-590-3p, hsa-miR-505-3p, hsa-miR-25-3p, hsa-miR-1296-5p, hsa-miR-874-3p, hsa-miR-197-3p, hsa-miR-542-5p, hsa-miR-877-5p, hsa-miR-155-5p, hsa-miR-744-5p,
hsa-miR-149-5p, hsa-miR-454-3p, hsa-miR-23b-3p, hsa-miR-103a-3p, hsa-miR-26a-5p, hsa-miR-101-3p, hsa-miR-122-5p, hsa-miR-92a-1-5p, hsa-miR-15b-5p, hsa-miR-18a-5p, hsa-miR-214-3p, hsa-miR-186-5p, hsa-miR-100-5p, hsa-miR-93-3p, hsa-miR-7-5p, hsa-miR-1224-5p, hsa-miR-532-3p, hsa-miR-1307-3p, hsa-miR-16-5p, hsa-miR-99b-3p, hsa-miR-34a-5p, hsa-miR-92a-3p, hsa-miR-19b-3p, hsa-miR-148a-3p, hsa-miR-877-3p,
hsa-miR-125b-5p, hsa-miR-10a-5p, hsa-miR-215-5p, hsa-miR-328-3p, hsa-miR-27b-3p, hsa-miR-124-3p, hsa-miR-31-5p, hsa-let-7e-5p, hsa-miR-484, hsa-miR-212-3p, hsa-let-7c-5p, hsa-miR-221-3p, hsa-let-7b-5p, hsa-miR-128-3p, hsa-miR-1226-3p, hsa-miR-132-3p, hsa-miR-331-3p, hsa-miR-96-5p, hsa-miR-941, hsa-miR-320a-3p, hsa-miR-615-3p, hsa-miR-24-3p, hsa-miR-505-5p, hsa-miR-30c-5p, hsa-miR-145-5p,
hsa-miR-20a-5p, hsa-miR-125a-5p, hsa-miR-22-3p, hsa-miR-192-5p, hsa-miR-324-3p, hsa-miR-141-3p, hsa-miR-188-5p, hsa-miR-222-3p

microRNA set: GO0000922 spindle pole
